protein serine kinase activity
Schizosaccharomyces pombe, Gene Ontology annotations

Catalysis of the reactions: ATP + protein serine = ADP + protein serine phosphate.

Identifier: GO:0106310
Synonyms: protein-serine kinase activity
Parent terms: is a protein kinase activity
Aspect: molecular function
Evidence codes: EXP inferred from experiment; IDA direct assay; IEA electronic annotation; ISS sequence or structural similarity

Genes annotated directly (8):
- cmk2 (MAPK-activated protein kinase Cmk2): enables, EXP PMID:12135745; IEA
- gad8 (serine/threonine protein kinase (AGC family) Gad8): enables, EXP PMID:12805221; IEA
- ksg1 (serine/threonine protein kinase Ksg1): enables, EXP PMID:12805221; EXP PMID:22976295; IEA
- pom1 (DYRK family cell polarity protein kinase Pom1): enables, EXP PMID:19474792; EXP PMID:24508166; EXP PMID:25720772; IEA
- psk1 (serine/threonine protein kinase S6K family Psk1): enables, EXP PMID:22976295; IEA
- spo4 (serine/threonine protein kinase (DDK family) Spo4): enables, IDA PMID:11739743; IEA
- srk1 (MAPK-activated protein kinase Srk1): enables, EXP PMID:15629716; IEA
- tor2 (TORC1 serine/threonine protein kinase Tor2): enables, EXP PMID:22976295; IEA

Genes annotated directly: enables, IEA (86):
spk1, hhp1, pef1, cdr2, pit1, gsk31, cdk11, ppk13, nnk1, ppk22, shk1, cki1, mug27, win1, chk1, ssp1, pek1, hrk1, pck2, ppk30, ppk33, pka1, ppk25, rio1, hri2,
hhp2, rad3, cdr1, ppk8, hsk1, mik1, ppk31, csk1, tor1, srb10, mek1, ksp1, ire1, pmk1, fin1, wis1, pat1, cdc7, cki3, sck2, hri1, ppk15, gsk3, mde3, ppk29,
tel1, mkh1, cki2, ppk27, cek1, byr1, ppk1, shk2, dsk1, ark1, mph1, kin1, ppk14, orb6, ckk2, rio2, cmk1, ppk16, sid1, pom2, ppk24, lkh1, vps15, cds1, ppk11,
pdk1, hal4, nak1, ppk6, ppk18, wis4, sck1, pck1, prp4, sid2, cdk9

Genes annotated directly: enables, ISS; IEA (12):
plo1, byr2, mug51, bud32, ssp2, cka1, cdc2, atg1, oca2, sty1, gcn2, bub1
